Organism: Rattus norvegicus
Source: Rat Genome Database disease ontology annotations
Evidence codes: ISO sequence orthology

Genes annotated directly (12):
- Orm1 (orosomucoid 1): ISO from CTD PMID:34142820
- Il1rn (interleukin 1 receptor antagonist): ISO PMID:23461376
- C1qa (complement C1q A chain): ISO from CTD PMID:34142820
- Hspa1l (heat shock protein family A (Hsp70) member 1 like): ISO PMID:15024131
- Il1b (interleukin 1 beta): ISO PMID:23461376
- C1qb (complement C1q B chain): ISO from CTD PMID:34142820
- C1qc (complement C1q C chain): ISO from CTD PMID:34142820
- Lrg1 (leucine-rich alpha-2-glycoprotein 1): ISO from CTD PMID:34142820
- Vwf (von Willebrand factor): ISO from CTD PMID:34142820
- Lbp (lipopolysaccharide binding protein): ISO from CTD PMID:34142820
- Crp (C-reactive protein): ISO from CTD PMID:34142820
- Cfhr1 (complement factor H-related 1): ISO from CTD PMID:34142820

Disease: Drug Hypersensitivity Syndrome
Severe drug eruption characterized by high fever, erythematous rash and inflammation of internal organ(s).
Identifier: DOID:9007806
Synonyms: DRESS Syndrome; DRESS Syndromes; Drug Hypersensitivity Syndromes; Drug Reaction with Eosinophilia and Systemic Symptoms; Drug Reaction with Eosinophilia and Systemic Symptoms Syndrome
Parent terms: is a syndrome; is a Drug Eruptions
